# cellular response to iron ion starvation

Organism: Saccharomyces cerevisiae S288C
Source: Gene Ontology annotations
Aspect: biological process
Evidence codes: IBA biological aspect of ancestor; IEA electronic annotation; IGI genetic interaction; IMP mutant phenotype

Any process that results in a change in state or activity of a cell (in terms of movement, secretion, enzyme production, gene expression, etc.) as a result of deprivation of iron ions.

Genes annotated directly (6):
- AFT1 (DNA-binding transcription factor AFT1): involved in, IMP PMID:12095998; IMP PMID:7720713; IEA
- AFT2 (Aft2p): involved in, IGI with AFT1 PMID:16024809; IEA
- FET3 (ferroxidase FET3): involved in, IBA
- FET5 (ferroxidase FET5): involved in, IBA
- GMC1 (putative oxidoreductase): involved in, IBA
- MGA2 (Mga2p): involved in, IMP PMID:29627385

Identifier: GO:0010106
Parent terms: is a cellular response to starvation; part of intracellular iron ion homeostasis
